early phagosome
Macaca mulatta, Gene Ontology annotations

A membrane-bounded intracellular vesicle as initially formed upon the ingestion of particulate material by phagocytosis.

Identifier: GO:0032009
Synonyms: early phagocytic vesicle
Parent terms: is a phagocytic vesicle
Child terms with annotated genes: early phagosome membrane (2)
Aspect: cellular component
Evidence codes: IEA electronic annotation

Genes annotated directly: located in, IEA (9):
- APPL1 (adaptor protein, phosphotyrosine interacting with PH domain and leucine zipper 1)
- APPL2 (adaptor protein, phosphotyrosine interacting with PH domain and leucine zipper 2)
- SLC9A9 (solute carrier family 9 member A9)
- SNX3 (sorting nexin 3)
- SYK (spleen associated tyrosine kinase)
- SYT11 (synaptotagmin 11)
- TLR7 (toll like receptor 7)
- TLR9 (toll like receptor 9)
- UNC93B1 (unc-93 homolog B1, TLR signaling regulator)

Further genes annotated to more specific terms (1):
RAB31
